HS633T
Homo sapiens, Harmonizome dataset COSMIC Cell Line Gene Mutation Profiles

Set type: cell line
Association: gene-cell line associations by mutation of gene in cell line
Measurement: gene mutation by data aggregation

Genes (264):
ABCA13, ABCD2, ABRA, ACE, ADAM12, ADAM29, ADAMTS18, ADCY1, ADGRE4P, ADIPOQ, AMPD3, AMZ1, ANO10, APEX1, APOL1, ARRDC2, ASCL1, ASXL3, ATRX, ATXN7L1, BCAN, BDH1, BRD10, BRD3, C8A,
CA9, CABLES1, CACNA1S, CASKIN1, CCDC27, CD101, CD79B, CDC14A, CDCA7, CDCP2, CENPO, CEP350, CEP85, CES5A, CHODL, CHRD, CLDN17, CLTCL1, CNTNAP4, COG1, COL2A1, COL6A6, CORO1B, COX4I2, CPA6,
CPNE8, CPXM1, CPXM2, CREB3L4, CRISPLD2, CRTC3, CTBS, CTU2, CUL9, CUX1, CYP2A13, DDR2, DDX12P, DDX19B, DIS3L2, DNAH12, DNER, DNMBP, DOCK7, DYNC1I1, DYNC1LI1, ECE1, ECPAS, EIF4B, ELAVL3,
EPB41L5, EPG5, EPHA6, EPRS1, FAHD1, FAM124B, FHL5, FSCN2, GANAB, GATD1, GCN1, GGA2, GGT5, GIGYF1, GLB1L3, GNE, GPC1, GPR158, GPR18, GPR83, GREB1L, H3-4, HCFC1R1, HERC4, HIBADH,
HS3ST6, HTT, IFT122, IL1R2, INPP5B, INPP5E, INTS1, IQGAP1, IQGAP3, IQSEC3, ITGB8, KAT14, KCNA4, KCNH3, KCNV1, KGD4, KIAA1549, KIAA1671, KIF16B, KLHDC4, KLRB1, KMT2D, KRAS, KRTAP5-10, KRTAP6-3,
KSR1, LGALS12, LIPM, LRCH4, LRP1B, LYST, MAEL, MAGEA3, MAGEC2, MAP3K10, MAP3K9, MAST4, MBNL2, MED10, MED13L, MEX3D, MGRN1, MMP15, MTCL2, MTSS2, MUC17, MUC4, MYBBP1A, MYBPH, MYH1,
MYO7B, MYT1L, NEB, NEDD4, NLRP14, NOX4, NPEPPS, NR1D2, NUP160, NVL, OR13D1, OR2L1P, OR2T1, OR4A13P, OR4X2, OR5AC2, OR7D2, OR9Q1, OSBPL10, P3H2, PANK2, PAPPA2, PCDHB8, PCNT, PDE4DIP,
PDP1, PDZRN4, PIGO, PLA2G1B, PNISR, POTEC, PRLH, PRSS8, PSAP, PSD4, PSMA6, PWWP2A, RBAK, RECQL4, RFX5, RGS13, RHCE, RNF103, RPE65, RPGRIP1L, RRBP1, RTTN, S1PR5, SACS, SALL2,
SALL3, SBNO1, SCAF11, SCN9A, SEMG1, SERBP1, SERHL2, SERPINB5, SIX6, SLC15A2, SORBS3, SPAST, SPR, SPTB, SRRM4, SSUH2, STARD13, STAT4, STX6, SYCE1L, TAF3, TANC2, TAOK2, TAS2R46, TAS2R7,
TBL3, TBX21, TEAD2, TERB1, TEX14, TEX15, THYN1, TLR5, TMEFF2, TMEM59, TOP3B, TP53, TRIM52, TRMT11, TRPM6, TRPV1, TSNAXIP1, TTC28, TTN, UBA6, UBXN6, UEVLD, ULK1, UNC79, USP47,
UTP25, VPS41, WDFY3, WDFY4, WDR17, WNT3A, WNT9A, XYLB, YIPF2, ZNF45, ZNF598, ZNF816, ZNF98, ZSCAN5DP
